Organism: Schizosaccharomyces pombe
Source: PomBase single-locus phenotype annotations

Genes whose perturbation gives this phenotype (1):
- clr4 (histone lysine H3-K9 methyltransferase (Suv39) Clr4): clr4delta (deletion, Chromatin immunoprecipitation experiment) PMID:15475954

Further genes annotated to more specific terms (2):
- cul4 (CLRC complex subunit, cullin 4)
- dcr1 (dicer)

Phenotype: abolished histone H3-K9 methylation at silent mating-type cassette during vegetative growth
A cellular process phenotype observed in the vegetative growth phase of the life cycle in which methylation of lysine at position 9 of histone H3 in silent mating-type cassettes does not occur.
Identifier: FYPO:0008212
Parent terms: is a abolished histone H3-K9 methylation during vegetative growth
Child terms with annotated genes: abolished histone H3-K9 dimethylation at silent mating-type cassette during vegetative growth (3)
